# PD228398

Organism: Homo sapiens
Source: Probes & Drugs

Targets (6):
- HSD17B10 (hydroxysteroid 17-beta dehydrogenase 10): biochemical pActivity 4.7
- KDM4E (lysine demethylase 4E): biochemical pActivity 5.35
- ALDH1A1 (aldehyde dehydrogenase 1 family member A1): biochemical pActivity 4.9
- AMPC: biochemical pActivity 5.0
- FFP: biochemical pActivity 4.8
- HPGD (15-hydroxyprostaglandin dehydrogenase): biochemical pActivity 4.55
